GPR161 (Homo sapiens): relations recorded in MSigDB transcription factor motif sets

GPR161 has its expression controlled by HOXA5; LEF1; RORA; TFDP1.